intermediate filament organization
Mus musculus, Gene Ontology annotations

Control of the spatial distribution of intermediate filaments; includes organizing filaments into meshworks, bundles, or other structures, as by cross-linking.

Identifier: GO:0045109
Synonyms: intermediate filament organisation
Parent terms: is a intermediate filament cytoskeleton organization; is a supramolecular fiber organization
Child terms with annotated genes: intermediate filament bundle assembly (9)
Aspect: biological process
Evidence codes: IBA biological aspect of ancestor; IDA direct assay; IEA electronic annotation; IGI genetic interaction; IMP mutant phenotype; ISO sequence orthology; ISS sequence or structural similarity

Genes annotated directly (28):
- Agfg1 (ArfGAP with FG repeats 1): acts upstream of or within, IMP PMID:14724135 | involved in, IBA
- Bfsp1 (beaded filament structural protein 1, in lens-CP94): involved in, IMP PMID:27559293
- Bfsp2 (beaded filament structural protein 2, phakinin): involved in, IMP PMID:27559293; IBA
- Des (desmin): involved in, ISS; IBA; IEA; ISO
- Dnajb6 (DnaJ heat shock protein family (Hsp40) member B6): involved in, IEA; ISO
- Dreh (down-regulated in hepatocellular carcinoma): acts upstream of or within, IMP (has input Vim) PMID:23239537
- Dsp (desmoplakin): involved in, IMP PMID:16917092; IEA
- Eppk1 (epiplakin 1): involved in, IMP PMID:18285451; IDA PMID:25617501; IEA; ISO
- Flg (filaggrin): acts upstream of or within, IDA PMID:6170061
- Gfap (glial fibrillary acidic protein): acts upstream of or within, IGI with Vim (occurs in astrocyte; occurs in cerebral cortex) PMID:11487638; IMP (occurs in astrocyte; occurs in optic nerve) PMID:8692820 | involved in, ISS; IBA; IEA; ISO
- Klhl24 (kelch-like 24): involved in, ISS; IEA; ISO
- Krt10 (keratin 10): acts upstream of or within, IGI with Krt2 (occurs in keratinocyte) PMID:24751727; IGI with Krt2 (occurs in pinna) PMID:24751727; IGI with Krt2 (occurs in epidermis suprabasal layer) PMID:24751727 | involved in, IBA
- Krt17 (keratin 17): acts upstream of or within, IGI with Krt6a PMID:15601842; IGI with Krt6b PMID:15601842 | involved in, IBA
- Krt18 (keratin 18): involved in, IDA PMID:1691189
- Krt2 (keratin 2): acts upstream of or within, IMP (occurs in keratinocyte; occurs in pinna) PMID:24751727; IMP (occurs in keratinocyte; occurs in epidermis suprabasal layer) PMID:24751727 | involved in, IBA
- Krt20 (keratin 20): involved in, IMP PMID:12857878; IBA; IEA; ISO
- Krt25 (keratin 25): acts upstream of or within, IMP (occurs in hair follicle) PMID:17920809 | involved in, IBA
- Krt6a (keratin 6A): acts upstream of or within, IGI with Krt6b PMID:15601842; IGI with Krt17 PMID:15601842 | involved in, IBA
- Krt6b (keratin 6B): acts upstream of or within, IGI with Krt6a PMID:15601842; IGI with Krt17 PMID:15601842 | involved in, IBA
- Krt71 (keratin 71): involved in, ISS; IBA; IEA; ISO
- Krt8 (keratin 8): involved in, ISS
- Krt9 (keratin 9): involved in, ISS; IBA; IEA; ISO
- Mtm1 (X-linked myotubular myopathy gene 1): involved in, ISS; IEA; ISO
- Nefl (neurofilament, light polypeptide): acts upstream of or within, IMP PMID:2121744; IMP (occurs in motor neuron; occurs in spinal cord) PMID:7946341 | involved in, IEA; ISO
- Plec (plectin): involved in, IMP (part of skeletal muscle fiber development) PMID:18490514; IMP (part of mitochondrion organization) PMID:18541706; IMP (part of skeletal muscle fiber development) PMID:24487589; IMP (part of nucleus organization) PMID:26487297; 2 more
- Shh (sonic hedgehog signaling molecule): acts upstream of or within, IMP (occurs in limb) PMID:11171399
- Tchh (trichohyalin): acts upstream of or within, IDA PMID:12853460 | involved in, IEA; IBA
- Vim (vimentin): acts upstream of or within, IGI with Gfap (occurs in astrocyte; occurs in cerebral cortex) PMID:11487638 | involved in, IMP PMID:27559293; IBA

Genes annotated directly: involved in, IBA (45):
- Agfg2 (ArfGAP with FG repeats 2)
- Gm5478 (predicted pseudogene 5478)
- Ina (internexin neuronal intermediate filament protein, alpha)
- Krt1 (keratin 1)
- Krt12 (keratin 12)
- Krt13 (keratin 13)
- Krt14 (keratin 14)
- Krt15 (keratin 15)
- Krt16 (keratin 16)
- Krt19 (keratin 19)
- Krt23 (keratin 23)
- Krt24 (keratin 24)
- Krt26 (keratin 26)
- Krt27 (keratin 27)
- Krt28 (keratin 28)
- Krt31 (keratin 31)
- Krt32 (keratin 32)
- Krt33a (keratin 33A)
- Krt33b (keratin 33B)
- Krt34 (keratin 34)
- Krt35 (keratin 35)
- Krt36 (keratin 36)
- Krt39 (keratin 39)
- Krt4 (keratin 4)
- Krt40 (keratin 40)
- Krt42 (keratin 42)
- Krt5 (keratin 5)
- Krt7 (keratin 7)
- Krt72 (keratin 72)
- Krt73 (keratin 73)
- Krt75 (keratin 75)
- Krt76 (keratin 76)
- Krt77 (keratin 77)
- Krt78 (keratin 78)
- Krt79 (keratin 79)
- Krt80 (keratin 80)
- Krt81 (keratin 81)
- Krt82 (keratin 82)
- Krt83 (keratin 83)
- Krt84 (keratin 84)
- Krt85 (keratin 85)
- Krt86 (keratin 86)
- Krt87 (keratin 87)
- Krt90 (keratin 90)
- Prph (peripherin)

Further genes annotated to more specific terms (5):
Bbln, Nefh, Nefm, Pkp1, Pkp2
